Gene list: Mucopolysaccharidosis
Species: Homo sapiens
Database: Enrichr library Rare Diseases GeneRIF ARCHS4 Predictions
Set type: genes associated with a disease
Resource: https://www.ncbi.nlm.nih.gov/gene/about-generif

Genes (200):
ABCD1, ABHD12, ACP2, ACP5, ADAM9, AMDHD2, AMPD3, ANXA5, APLP2, ARHGEF11, ARSA, ATP6AP1, ATRN, BCAP31, BCL3, C1QA, C1QC, C2, CAPG, CD14, CD151, CD163, CD63, CD68, CD81,
CDKN1A, CEBPB, CHPF, CHPF2, CKAP4, CLCN7, CREG1, CTSA, CTSB, CTSD, CTSL, CTSZ, CXCL16, CYB5R3, CYFIP1, CYP27A1, DAB2, DPP7, DRAM1, ECM1, EFEMP2, EHD1, EMILIN1, EMILIN2, ENG,
EVA1B, FAM20C, FCGRT, FKBP10, FNDC3B, FTL, FUCA1, FURIN, GAA, GAS6, GBA1, GLMP, GM2A, GNS, GRINA, GRN, H6PD, HEXA, HEXB, HM13, HMOX1, HS1BP3, HSD3B7, ICAM1, IER3,
IFI30, IFNGR2, IGF2R, IL13RA1, ITGB5, LACTB, LAMB2, LAMP1, LASP1, LGALS1, LGMN, LHFPL2, LILRB4, LMF2, LMNA, LRP1, LRP10, MAN1B1, MAN2B1, MAN2B2, METRNL, MGAT1, MMP14, MMP19, MMP9,
MOGS, MRC2, MVP, MXRA8, NAGLU, NDST1, NECTIN2, NIBAN2, NINJ1, NOMO1, NOMO2, NPC2, NPL, NR1H3, NUCB1, OAF, OGFR, OSCAR, OSGIN1, P4HB, PDCD1LG2, PGAP6, PI4K2A, PILRA, PKD2L1,
PLAUR, PLD3, PLEKHM2, PLEKHO2, PLOD1, PLOD3, PLXNB2, PLXND1, PNPLA6, POR, PPARD, PSAP, PTTG1IP, PVR, PXDC1, RAB20, RAB5C, RAB7B, RCN3, RHOC, RNASE1, RNH1, RP11-295K3.1, RRAS, RRBP1,
SCPEP1, SDF4, SEC61A1, SGSH, SIGLEC1, SIRPA, SLC12A4, SLC15A3, SLC16A3, SLC26A11, SLC38A10, SLC39A13, SLC39A7, SLC49A3, SMPD1, SNX33, SNX9, SPHK1, SPSB1, SQOR, SQSTM1, SRC, STAB1, SURF4, TBC1D2,
TFE3, TGFBI, TGOLN2, TICAM1, TIMP2, TMBIM1, TMEM127, TMEM51, TNFRSF1A, TNS3, TOM1, TPCN1, TPD52L2, TPP1, TREM2, TSPAN4, TTYH3, TYMP, UAP1L1, UBTD1, UNC93B1, VASN, VAT1, VSIG4, ZYX
